GO term: sterol biosynthetic process
Species: Xenopus tropicalis
Database: Gene Ontology annotations
Description: The chemical reactions and pathways resulting in the formation of sterols, steroids with one or more hydroxyl groups and a hydrocarbon side-chain in the molecule.
Identifier: GO:0016126
Synonyms: sterol anabolism; sterol biosynthesis; sterol formation; sterol synthesis
Parent terms: is a steroid biosynthetic process; is a sterol metabolic process
Child terms with annotated genes: cholesterol biosynthetic process (18); zymosterol biosynthetic process (4)
Aspect: biological process
Evidence codes: IBA biological aspect of ancestor; IEA electronic annotation

Genes annotated directly (6):
- dhcr7 (7-dehydrocholesterol reductase): acts upstream of or within, IEA
- faxdc2 (fatty acid hydroxylase domain containing 2): involved in, IBA
- hmgcr (3-hydroxy-3-methylglutaryl-CoA reductase): involved in, IBA
- lbr (lamin B receptor): acts upstream of or within, IEA
- sqle (squalene epoxidase): acts upstream of or within, IEA | involved in, IBA
- tm7sf2 (transmembrane 7 superfamily member 2): acts upstream of or within, IEA

Further genes annotated to more specific terms (15):
ch25h dhcr24 ebp fdft1 hsd17b7 insig1 insig2 LOC100497262 LOC100497425 lss msmo1 mvd nsdhl pmvk sc5d
